Organism: Homo sapiens
Source: Harmonizome dataset GEO Signatures of Differentially Expressed Genes for Diseases
Set type: disease perturbation
Association: gene-disease associations by differential expression of gene following disease perturbation
Measurement: gene expression by microarray

Increased expression (300):
WSB1, NDUFB5, CRYBG1, SPPL3, COL4A1, SLC4A2, CLK2, DAZAP2, RPL6, OSMR, PUM2, STAT3, EFTUD2, TSPO, EIF3B, ACSL5, CCT4, ZMIZ2, CLPTM1, CHERP, KDELR1, BIRC2, TMEM121B, EMP3, CDIPT,
RPS10, LAT2, ATP5IF1, EZR, ARPC2, RALBP1, MTCH1, CYB5R1, CLU, MDH2, PPIA, PSEN2, C6orf89, ATP5PF, RASA3, CASP6, PTPN2, DERL1, PTEN, NFE2L2, AP3D1, POLD3, PDK1, HNRNPUL2, ATP1B3,
ARF5, SLA2, AKIRIN2, COPB2, NSG2, REEP5, MCL1, FMN1, ATP5PO, HCFC1R1, PPP4R2, ATP6V1A, CALU, ATP6V0C, PTGR1, VAMP8, ATP13A1, RRH, DIP2B, ANXA11, KPNA2, CDK8, TEX30, PCBP2, UXS1,
SUMO3, PLIN2, RAMAC, EDEM3, TPP1, FLII, TADA2B, STX5, TNNT3, RPS19, LGALS1, KPNB1, DPM2, EMP1, MYBL2, STOM, GTF2F1, CLK1, RPN1, EHMT2, TIAL1, STAM, ZFP36, DNAJC3, IKBIP,
TEX261, HEXA, TNRC6A, CAPNS1, CYTH3, TMED7, SF3B5, ABCG2, NFKB1, MYCBP2, PLD1, FLOT1, RIT1, IFT27, TMEM43, UBE2D2, COL9A2, AMFR, PTGES3, FGFR1, LY6E, PPP1R14A, CDC5L, GTF2A1, GOLT1B,
PCNA, NPDC1, CLK4, COPZ1, DUSP1, EGR2, CAP1, NFYA, ABCC5, OR4E2, SERPINB9, PDLIM4, RPS12, RHOD, HSPG2, ACTR10, TMBIM1, RASSF5, INO80E, PER1, ELMOD3, FLOT2, AP2M1, PAQR7, LIN7C,
MFSD1, PRKG2, NAB2, GORASP2, ITCH, ACOT9, SPCS2, SIDT2, CD2AP, MRPL52, CIC, RPN2, UQCR10, BTG2, BTF3L4, ATP6V0A1, SEL1L, PAK2, MTIF2, SCAF11, CPNE3, MAX, CRLF3, DNAI4, MBD4,
DDR1, ITSN1, TSC22D1, RETREG2, NUDCD2, KDM3B, PROS1, GSK3A, FJX1, FAM76B, SLC15A4, CYB561, NDUFA7, IREB2, YWHAH, CHD8, MDM2, GNB1, DNAJB6, CCK, TRAF3, SF3B1, ACTN4, PHF23, TCEAL9,
PHKB, NAA35, RERE, CTSB, DOHH, XBP1, RNF103, STX4, PPP1R15B, STK11IP, ACTN2, NFATC2IP, KLHL1, SDC4, RPL21, RPL19, E2F8, KLF6, YIPF5, SEC23B, PRAF2, ELL, SRRT, CELF2, TMEM176B,
HNRNPM, ARF6, SPRY4, SLC27A4, SSBP2, CFAP107, CDKN1A, THOC7, SCAF8, IQCK, ANXA6, IST1, HSPA5, LEMD2, PGLS, TIMP1, AP2A2, CSTB, GABRG3, RAB11FIP5, CTSV, CTNNA1, CENPB, RABGAP1L, FYRD1,
CTBP2, EVI5, AZIN1, ADAM10, PNRC2, SNAI2, SUSD4, RAN, SLC35H1, DES, SGPL1, FRYL, CDK9, GNAI3, CORO1B, ESYT1, SAE1, SRSF2, YWHAZ, MYOG, WTAP, PRKCSH, MFAP5, TNFRSF1B, RAB8A,
YTHDF1, TNPO2, MLST8, RTN3, BCL10, HMGCL, NUMB, BIRC6, P4HA2, LIG1, SEPTIN7, SLC31A1, REG3G, CANX, CPSF7, LRIG1, MAOA, RAB9A, SH3BGRL, SLC30A5, DIO2, FOXO3, LLGL1, MEF2C, ERRFI1

Decreased expression (300):
STAT5A, MRPS21, FKBP4, MRPS34, PSMC2, MDH1, HIGD2A, EIF2B2, TSC2, SYNGR1, SOAT2, MRPL38, PARL, FGGY, CLCNKB, PFKM, UQCRB, RRP9, PLPBP, TMEM141, DGUOK, RPS6KA2, THUMPD1, NFATC3, OSBPL1A,
TINF2, ZDHHC7, ABHD16A, TMEM126A, ERAL1, ASNS, MRPS18B, NDUFB9, UQCRC1, RANGRF, DDX3Y, NSDHL, TUT7, DQX1, PPP1R12C, MRPL39, TAF11, FECH, PIP5K1C, EPS15L1, FDXR, POLR2D, MRPL4, DDA1, MRPL18,
ANAPC13, H2BC10, SNRPD2, TIMM8B, ETFA, GHRHR, XRCC6, ALDH2, KRTAP13-2, MPG, PEX11B, GPX2, UBE2D3, MRPL15, BAG2, ACYP2, MSL1, C6orf136, BCKDHA, MED28, RBM18, UNG, BCL2L10, CHD1L, SMARCA5,
HDAC5, CHCHD10, TRIM11, ENTPD1, NLRX1, SULF2, RBBP4, SNX14, GTF2A2, PSTK, IMPDH2, CYP4B1, ADPRH, ATP5F1C, RAB24, ZFP36L2, ABCE1, MRPL17, PRDX3, GTF2I, ATP5MC1, CHCHD3, AKAP8, HSBP1, IL6ST,
CSDE1, TUBA4A, NDUFB8, ATP5MF, ASF1A, SIRT2, SEM1, SLC71A1, SUCLG1, APIP, STIP1, CACNA1S, CISH, IDH3G, NDUFB11, SPNS1, TMEM185A, CTF1, CUL7, FTO, CLCN3, NSUN4, SRSF3, DAXX, NME4,
MAPK12, MDP1, ACOT7, MRPL11, LUC7L3, DDX56, BOLA3, HGSNAT, ALDH7A1, MGAT3, MEF2B, TMEM109, HSD17B10, FIBP, SERTAD1, ROR1, FNTA, ZNF362, CINP, ETHE1, PSMA7, CASP8AP2, COQ9, BRK1, ELOF1,
RANBP10, PABPC4, SDHB, AP1S1, GDI2, CAPN10, CDCA3, GARS1, VPS35, MLEC, EMC2, RETSAT, STX18, MRM3, FXYD1, DPAGT1, AP2S1, GSTM3, NRDC, GNG5, SLC22A12, STMN4, MRPL51, HDLBP, DNAJA3,
THOC3, HAGH, BANF1, RUFY1, BCAS2, IKZF4, SERHL2, GSR, DYM, P2RX1, DCUN1D5, CWC15, EPX, PRMT5, SERINC1, PICK1, SHMT1, VPS51, CACNG2, CD59, CCT3, EIF4A3, AXIN1, SLC35B2, MRPL37,
PLA2G5, LIG3, BTF3, OTP, ACSL1, RPS24, SHKBP1, SRPK3, ADK, SLC30A3, CACNB2, SPAG7, DMD, HMBS, DNAJC4, POLR3K, RAD51AP1, CUL1, NAA10, NUMA1, GATA1, AIP, PUF60, SGCG, RPS29,
BLMH, HMOX2, PRKD2, UBLCP1, MRPL2, COL9A3, DCTN3, ZEB1, TSFM, BNIP3, KIF16B, DNAJC15, FABP3, ORC5, RNF166, MCEE, GNA11, CDC50A, FDFT1, HINT1, NME6, POLA2, MRPS15, CTSK, MTSS2,
PGRMC2, POLR2J, SYTL4, ITFG1, RFK, ITPK1, PSMG1, LEFTY1, ENTPD4, H2BC1, MTX1, G3BP1, ELAVL1, CHMP2A, LAPTM4B, RPS26, IPO7, DNAJA2, CLPP, CMBL, SNRNP40, LEP, SLC22A1, PRADC1, SLC22A13,
HSPBP1, MYZAP, UBE2Z, SGCA, NOP10, ITIH1, IPO5, SYK, RTN2, CAB39L, PPAN, LUC7L, ITGB1BP1, MED22, MRPL54, MRPL36, ABCB7, TIMELESS, RAP1GDS1, GOLGA3, REPIN1, INSL3, GPHN, PSME2, COX7A1

Gene list: Duchenne muscular dystrophy (DMD)_Extraocular muscle_GSE1472
Study: GSE1472
Link: http://www.ncbi.nlm.nih.gov/geo/query/acc.cgi?acc=GSE1472
